Organism: Homo sapiens
Source: miEAA, GO Annotations indirect mature

microRNAs (356):
hsa-let-7b-5p, hsa-let-7c-5p, hsa-let-7d-5p, hsa-let-7f-5p, hsa-let-7g-5p, hsa-miR-1-3p, hsa-miR-100-5p, hsa-miR-101-3p, hsa-miR-106b-5p, hsa-miR-10a-5p, hsa-miR-10b-5p, hsa-miR-1226-3p, hsa-miR-1233-5p, hsa-miR-1238-3p, hsa-miR-1238-5p, hsa-miR-1244, hsa-miR-125b-5p, hsa-miR-1276, hsa-miR-1277-5p, hsa-miR-1278, hsa-miR-128-3p, hsa-miR-1283, hsa-miR-1292-5p, hsa-miR-1296-5p, hsa-miR-1302,
hsa-miR-1303, hsa-miR-130a-3p, hsa-miR-130b-5p, hsa-miR-132-3p, hsa-miR-1323, hsa-miR-1343-3p, hsa-miR-1343-5p, hsa-miR-135b-5p, hsa-miR-136-5p, hsa-miR-139-5p, hsa-miR-140-5p, hsa-miR-141-5p, hsa-miR-142-3p, hsa-miR-144-3p, hsa-miR-146a-5p, hsa-miR-146b-5p, hsa-miR-148a-3p, hsa-miR-148b-3p, hsa-miR-148b-5p, hsa-miR-149-5p, hsa-miR-152-3p, hsa-miR-155-5p, hsa-miR-15a-5p, hsa-miR-15b-5p, hsa-miR-16-1-3p,
hsa-miR-16-5p, hsa-miR-17-3p, hsa-miR-17-5p, hsa-miR-181a-5p, hsa-miR-181b-5p, hsa-miR-181c-5p, hsa-miR-181d-5p, hsa-miR-183-5p, hsa-miR-185-3p, hsa-miR-185-5p, hsa-miR-186-5p, hsa-miR-18a-3p, hsa-miR-1909-3p, hsa-miR-1914-5p, hsa-miR-193b-3p, hsa-miR-193b-5p, hsa-miR-194-3p, hsa-miR-195-5p, hsa-miR-197-3p, hsa-miR-199a-5p, hsa-miR-19a-3p, hsa-miR-19b-3p, hsa-miR-200c-3p, hsa-miR-200c-5p, hsa-miR-202-5p,
hsa-miR-204-3p, hsa-miR-204-5p, hsa-miR-2053, hsa-miR-20a-5p, hsa-miR-21-5p, hsa-miR-210-3p, hsa-miR-2115-3p, hsa-miR-212-3p, hsa-miR-214-3p, hsa-miR-216a-3p, hsa-miR-219a-2-3p, hsa-miR-22-3p, hsa-miR-221-3p, hsa-miR-222-3p, hsa-miR-223-5p, hsa-miR-224-5p, hsa-miR-23a-3p, hsa-miR-25-3p, hsa-miR-26b-5p, hsa-miR-27a-3p, hsa-miR-27b-3p, hsa-miR-296-3p, hsa-miR-302a-5p, hsa-miR-30a-5p, hsa-miR-30b-5p,
hsa-miR-30c-5p, hsa-miR-30d-5p, hsa-miR-30e-5p, hsa-miR-3117-5p, hsa-miR-3125, hsa-miR-3127-3p, hsa-miR-3133, hsa-miR-3144-5p, hsa-miR-3153, hsa-miR-3156-5p, hsa-miR-3160-3p, hsa-miR-3163, hsa-miR-3168, hsa-miR-3187-3p, hsa-miR-3191-3p, hsa-miR-320a-3p, hsa-miR-324-3p, hsa-miR-324-5p, hsa-miR-326, hsa-miR-328-3p, hsa-miR-330-5p, hsa-miR-331-3p, hsa-miR-335-5p, hsa-miR-338-3p, hsa-miR-339-5p,
hsa-miR-340-5p, hsa-miR-34a-5p, hsa-miR-34c-5p, hsa-miR-3529-5p, hsa-miR-361-5p, hsa-miR-3613-3p, hsa-miR-3619-5p, hsa-miR-362-5p, hsa-miR-3674, hsa-miR-3675-5p, hsa-miR-3681-3p, hsa-miR-370-3p, hsa-miR-371a-5p, hsa-miR-374a-3p, hsa-miR-375-3p, hsa-miR-376c-3p, hsa-miR-378a-3p, hsa-miR-378a-5p, hsa-miR-379-5p, hsa-miR-3916, hsa-miR-3927-3p, hsa-miR-3943, hsa-miR-421, hsa-miR-423-3p, hsa-miR-424-5p,
hsa-miR-425-3p, hsa-miR-425-5p, hsa-miR-4255, hsa-miR-4257, hsa-miR-4262, hsa-miR-4283, hsa-miR-4298, hsa-miR-4300, hsa-miR-4424, hsa-miR-4435, hsa-miR-4480, hsa-miR-4482-3p, hsa-miR-4489, hsa-miR-4496, hsa-miR-449a, hsa-miR-449b-5p, hsa-miR-4530, hsa-miR-455-3p, hsa-miR-4641, hsa-miR-4643, hsa-miR-4646-5p, hsa-miR-4648, hsa-miR-4652-5p, hsa-miR-466, hsa-miR-4662a-3p,
hsa-miR-4668-5p, hsa-miR-4677-3p, hsa-miR-4679, hsa-miR-4682, hsa-miR-4688, hsa-miR-4690-3p, hsa-miR-4701-5p, hsa-miR-4703-3p, hsa-miR-4709-5p, hsa-miR-4716-3p, hsa-miR-4723-5p, hsa-miR-4724-5p, hsa-miR-4729, hsa-miR-4731-3p, hsa-miR-4732-5p, hsa-miR-4755-3p, hsa-miR-4789-3p, hsa-miR-4801, hsa-miR-483-5p, hsa-miR-484, hsa-miR-485-5p, hsa-miR-490-3p, hsa-miR-491-3p, hsa-miR-495-3p, hsa-miR-496,
hsa-miR-497-3p, hsa-miR-497-5p, hsa-miR-499b-5p, hsa-miR-5003-5p, hsa-miR-500b-5p, hsa-miR-501-5p, hsa-miR-505-3p, hsa-miR-505-5p, hsa-miR-520d-5p, hsa-miR-524-5p, hsa-miR-539-5p, hsa-miR-544a, hsa-miR-545-3p, hsa-miR-548a-5p, hsa-miR-548ab, hsa-miR-548ac, hsa-miR-548ad-5p, hsa-miR-548ae-3p, hsa-miR-548ae-5p, hsa-miR-548ah-3p, hsa-miR-548aj-3p, hsa-miR-548ak, hsa-miR-548am-3p, hsa-miR-548am-5p, hsa-miR-548ap-5p,
hsa-miR-548aq-3p, hsa-miR-548aq-5p, hsa-miR-548ar-5p, hsa-miR-548as-5p, hsa-miR-548au-3p, hsa-miR-548au-5p, hsa-miR-548av-5p, hsa-miR-548ay-5p, hsa-miR-548b-5p, hsa-miR-548bb-3p, hsa-miR-548bb-5p, hsa-miR-548c-5p, hsa-miR-548d-3p, hsa-miR-548d-5p, hsa-miR-548h-3p, hsa-miR-548h-5p, hsa-miR-548i, hsa-miR-548j-3p, hsa-miR-548j-5p, hsa-miR-548k, hsa-miR-548l, hsa-miR-548o-5p, hsa-miR-548p, hsa-miR-548s, hsa-miR-548w,
hsa-miR-548x-3p, hsa-miR-548y, hsa-miR-548z, hsa-miR-550a-3p, hsa-miR-5584-3p, hsa-miR-5588-3p, hsa-miR-559, hsa-miR-5590-5p, hsa-miR-5591-5p, hsa-miR-5680, hsa-miR-5685, hsa-miR-5688, hsa-miR-569, hsa-miR-5696, hsa-miR-5698, hsa-miR-570-3p, hsa-miR-577, hsa-miR-579-3p, hsa-miR-582-5p, hsa-miR-588, hsa-miR-595, hsa-miR-600, hsa-miR-6073, hsa-miR-6076, hsa-miR-6090,
hsa-miR-615-3p, hsa-miR-626, hsa-miR-627-5p, hsa-miR-634, hsa-miR-6499-3p, hsa-miR-6507-3p, hsa-miR-6510-5p, hsa-miR-6514-3p, hsa-miR-652-3p, hsa-miR-656-3p, hsa-miR-664a-3p, hsa-miR-664b-3p, hsa-miR-6716-5p, hsa-miR-6722-3p, hsa-miR-6726-5p, hsa-miR-6733-5p, hsa-miR-6735-3p, hsa-miR-6739-5p, hsa-miR-6742-3p, hsa-miR-6743-5p, hsa-miR-6750-5p, hsa-miR-6755-3p, hsa-miR-6756-3p, hsa-miR-6758-5p, hsa-miR-6771-3p,
hsa-miR-6778-5p, hsa-miR-6783-3p, hsa-miR-6788-3p, hsa-miR-6794-5p, hsa-miR-6795-3p, hsa-miR-6797-3p, hsa-miR-6798-3p, hsa-miR-6798-5p, hsa-miR-6810-5p, hsa-miR-6811-3p, hsa-miR-6815-5p, hsa-miR-6822-5p, hsa-miR-6826-3p, hsa-miR-6827-5p, hsa-miR-6831-5p, hsa-miR-6832-5p, hsa-miR-6835-3p, hsa-miR-6838-5p, hsa-miR-6847-5p, hsa-miR-6849-3p, hsa-miR-6852-5p, hsa-miR-6856-5p, hsa-miR-6859-5p, hsa-miR-6865-5p, hsa-miR-6870-5p,
hsa-miR-6873-5p, hsa-miR-6874-3p, hsa-miR-6876-3p, hsa-miR-6884-5p, hsa-miR-6887-3p, hsa-miR-6888-3p, hsa-miR-6893-3p, hsa-miR-6894-3p, hsa-miR-7-1-3p, hsa-miR-7-2-3p, hsa-miR-7111-5p, hsa-miR-744-5p, hsa-miR-760, hsa-miR-761, hsa-miR-7852-3p, hsa-miR-7977, hsa-miR-8054, hsa-miR-8063, hsa-miR-8081, hsa-miR-8083, hsa-miR-877-3p, hsa-miR-889-3p, hsa-miR-920, hsa-miR-92a-3p, hsa-miR-92b-3p,
hsa-miR-93-3p, hsa-miR-937-5p, hsa-miR-939-3p, hsa-miR-939-5p, hsa-miR-940, hsa-miR-98-5p

microRNA set: regulation of protein ubiquitination (GO:0031396)
